Structure: ABpraappap
Species: Caenorhabditis elegans
Database: WormBase anatomy annotations
Description: Embryonic cell of pedigree ABpraappap, precursor of hyp6 syncytium.
Identifier: WBbt:0006527
Parent terms: is a embryonic cell

Genes expressed here (7):
- egl-18 (Putative transcription factor egl-18): WBPaper00004833
- elt-6 (Transcription factor elt-6): WBPaper00004833
- eor-1 (C2H2-type domain-containing protein;Zinc finger protein): WBPaper00040986
- hcp-3 (Histone H3-like centromeric protein hcp-3): uncertain, WBPaper00005281
- myrf-2 (Myelin regulatory factor homolog 2, N-terminal): WBPaper00040986
- nhr-171 (Nuclear receptor domain-containing protein): WBPaper00040986
- ten-1 (EGF-like domain-containing protein;Teneurin-1;Tox-GHH domain-containing protein): WBPaper00025239
